Gene set: neuromuscular junction
Species: Homo sapiens
Database: Harmonizome dataset GO Cellular Component Annotations 2023
Description: The junction between the axon of a motor neuron and a muscle fiber. In response to the arrival of action potentials, the presynaptic button releases molecules of neurotransmitters into the synaptic cleft. These diffuse across the cleft and transmit the signal to the postsynaptic membrane of the muscle fiber, leading to a change in post-synaptic potential. (Gene Ontology, GO_0031594)
Link: http://amigo.geneontology.org/amigo/term/GO:0031594
Set type: cellular component
Association: gene-cellular component associations from curated gene annotations
Measurement: association by literature curation

Genes (40):
- DLG1 (discs large MAGUK scaffold protein 1)
- UNC13A (unc-13 homolog A)
- SLC5A7 (solute carrier family 5 member 7)
- TBC1D24 (TBC1 domain family member 24)
- ITGB1 (integrin subunit beta 1)
- SPOCK1 (SPARC (osteonectin), cwcv and kazal like domains proteoglycan 1)
- ASCC1 (activating signal cointegrator 1 complex subunit 1)
- PSEN1 (presenilin 1)
- CHRNA1 (cholinergic receptor nicotinic alpha 1 subunit)
- CHRNE (cholinergic receptor nicotinic epsilon subunit)
- CHRNB1 (cholinergic receptor nicotinic beta 1 subunit)
- DLG2 (discs large MAGUK scaffold protein 2)
- ANK3 (ankyrin 3)
- PDZRN3 (PDZ domain containing ring finger 3)
- LRP4 (LDL receptor related protein 4)
- DNAJA3 (DnaJ heat shock protein family (Hsp40) member A3)
- SERPINE2 (serpin family E member 2)
- SYNC (syncoilin, intermediate filament protein)
- CDK5 (cyclin dependent kinase 5)
- SLC8A3 (solute carrier family 8 member A3)
- MUSK (muscle associated receptor tyrosine kinase)
- UNC13B (unc-13 homolog B)
- CDK5R1 (cyclin dependent kinase 5 regulatory subunit 1)
- TRIP4 (thyroid hormone receptor interactor 4)
- F2R (coagulation factor II thrombin receptor)
- UNC13C (unc-13 homolog C)
- SNTA1 (syntrophin alpha 1)
- FCHSD1 (FCH and double SH3 domains 1)
- SYNGR3 (synaptogyrin 3)
- RAPSN (receptor associated protein of the synapse)
- DLG4 (discs large MAGUK scaffold protein 4)
- FCHSD2 (FCH and double SH3 domains 2)
- SYNGR4 (synaptogyrin 4)
- PSEN2 (presenilin 2)
- DLG3 (discs large MAGUK scaffold protein 3)
- SYNGR2 (synaptogyrin 2)
- NLGN1 (neuroligin 1)
- SYNGR1 (synaptogyrin 1)
- CHRND (cholinergic receptor nicotinic delta subunit)
- CAV3 (caveolin 3)
